TRIFLUOPERAZINE
Homo sapiens, Enrichr library DGIdb Drug Targets 2024

Set type: protein targets of a drug or compound
Resource: https://dgidb.org/

Genes (22):
CYP3A4, ADRA1A, AKT1, CYP2D6, APOB, CAMK2B, TP53, RGS4, MAPK1, EHMT2, USP1, CALY, RAD52, CYP2C19, THPO, DRD2, CBX1, GLP1R, ATXN2, CSF2, CYP1A2, DRD1
